Organism: Mus musculus
Source: Mouse Genome Informatics, Mammalian Phenotype annotations of single-gene genotypes

Genes whose perturbation gives this phenotype (10):
- Bdnf (brain derived neurotrophic factor): Bdnf<tm1Gdy>/Bdnf<tm1Gdy> PMID:7746324; Bdnf<tm1Jae>/Bdnf<tm1Jae> PMID:7746325; Bdnf<tm1Gdy>/Bdnf<+> PMID:8674435
- Gabrb3 (GABRB3, gamma-aminobutyric acid type A receptor subunit beta 3): Gabrb3<tm1Geh>/Gabrb3<tm1Geh> PMID:12117532
- Hoxa1 (homeobox A1): Hoxa1<tm1Ipc>/Hoxa1<tm1Ipc> PMID:1680563
- Ntf5 (neurotrophin 5): Ntf5<tm1Jae>/Ntf5<tm1Jae> PMID:7746325
- Ntrk2 (neurotrophic tyrosine kinase, receptor, type 2): Ntrk2<tm1Bbd>/Ntrk2<tm1Bbd> PMID:7588071; Ntrk2<tm1Kln>/Ntrk2<tm1Kln> PMID:9728915; Ntrk2<tm1Lfp>/Ntrk2<tm1Lfp> PMID:12654337; 1 more
- Ntrk3 (neurotrophic tyrosine kinase, receptor, type 3): Ntrk3<tm1Bbd>/Ntrk3<tm1Bbd> PMID:7588071; Ntrk3<tm1Par>/Ntrk3<tm1Par> PMID:9405689
- Pax2 (paired box 2): Pax2<tm1Pgr>/Pax2<tm1Pgr> PMID:15242798
- Pou4f3 (POU domain, class 4, transcription factor 3): Pou4f3<tm1Xia>/Pou4f3<tm1Xia> PMID:12585968
- Slitrk6 (SLIT and NTRK-like family, member 6): Slitrk6<tm1.1Jaru>/Slitrk6<tm1.1Jaru> PMID:19936227
- Tbx10 (T-box 10): Tbx10<Dc>/Tbx10<+> PMID:5297683

Further genes annotated to more specific terms (1):
- Myo7a (myosin VIIA)

Phenotype: small vestibular ganglion
reduced size of the vestibular ganglion or of the sensory neuron cell bodies associated with the eighth cranial nerve
Identifier: MP:0003987
Synonyms: small Scarpa ganglion
Parent terms: is a abnormal vestibular ganglion morphology
Child terms with annotated genes: vestibular ganglion hypoplasia (3)
